microRNA set: GO0001085 rna polymerase ii transcription factor binding
Species: Mus musculus
Database: miEAA, miRWalk GO mature

microRNAs (20):
- mmu-miR-124-3p
- mmu-miR-126a-3p
- mmu-miR-126a-5p
- mmu-mir-132
- mmu-miR-132-3p
- mmu-miR-145a-5p
- mmu-miR-149-5p
- mmu-miR-155-5p
- mmu-miR-15a-5p
- mmu-miR-17-5p
- mmu-miR-1a-3p
- mmu-miR-25-3p
- mmu-miR-26a-5p
- mmu-miR-297a-5p
- mmu-miR-30e-5p
- mmu-miR-340-5p
- mmu-miR-362-5p
- mmu-miR-425-5p
- mmu-miR-503-5p
- mmu-miR-9-5p
